NKA
Homo sapiens, Probes & Drugs

Targets (6):
- TACR2 (tachykinin receptor 2): biochemical pActivity 9.19
- MT-ATP6 (mitochondrially encoded ATP synthase 6): biochemical pActivity 8.37
- TAC1 (tachykinin precursor 1): biochemical pActivity 8.64
- BHLHE22 (basic helix-loop-helix family member e22): biochemical pActivity 9.3
- TACR1 (tachykinin receptor 1): biochemical pActivity 6.19
- TACR3 (tachykinin receptor 3): biochemical pActivity 6.27
